Disease: GLOBAL DEVELOPMENTAL DELAY, ABSENT OR HYPOPLASTIC CORPUS CALLOSUM, AND DYSMORPHIC FACIES
Species: Rattus norvegicus
Database: Rat Genome Database disease ontology annotations
Description: An intellectual disability syndrome apparent soon after birth with neonatal hypotonia, poor feeding, and respiratory insufficiency followed by delayed psychomotor development and intellectual disability with poor speech. Brain imaging shows aplasia or hypoplasia of the corpus callosum. (OMIM)
Identifier: DOID:9005641
Synonyms: GDACCF; ZNF148-RELATED CONDITION
Parent terms: is a intellectual disability; is a Facies; is a Agenesis of Corpus Callosum; is a Developmental Disabilities
Evidence codes: ISO sequence orthology

Genes annotated directly (1):
- Zfp148 (zinc finger protein 148): ISO from OMIM; ISO from ClinVar PMID:12840224
